Organism: Bos taurus
Source: Gene Ontology annotations
Aspect: biological process
Evidence codes: IEA electronic annotation; ISS sequence or structural similarity

Genes annotated directly (2):
- APELA: involved in, IEA
- APLN (apelin): involved in, ISS; IEA

GO term: apelin receptor signaling pathway
A G protein-coupled receptor signaling pathway initiated by apelin binding to its receptor on the surface of a target cell, and ending with the regulation of a downstream cellular process.
Identifier: GO:0060183
Synonyms: apelin receptor signalling pathway
Parent terms: is a G protein-coupled receptor signaling pathway
